Tissue Adhesions
Homo sapiens, Rat Genome Database disease ontology annotations

Pathological processes consisting of the union of the opposing surfaces of a wound.

Identifier: DOID:9008113
Synonyms: Surgery-Induced Tissue Adhesion; surgery induced tissue adhesions; Surgical Adhesion; Surgical Adhesions; tissue adhesion
Parent terms: is a Cicatrix
Child terms with annotated genes: Peritoneal Adhesions (4)
Evidence codes: ISO sequence orthology

Genes annotated directly (3):
- CCL5 (C-C motif chemokine ligand 5): ISO PMID:18707039
- CYP19A1 (cytochrome P450 family 19 subfamily A member 1): treatment, ISO PMID:23395555
- EGR1 (early growth response 1): ISO PMID:14961185

Further genes annotated to more specific terms (4):
EZH2, IL17F, SDHA, SERPINE1
